Fndc1
Mus musculus, miEAA, miRTarBase mature

microRNAs (16):
mmu-miR-3074-1-3p, mmu-miR-669h-3p, mmu-miR-291b-5p, mmu-miR-291a-5p, mmu-miR-466f-3p, mmu-miR-669f-3p, mmu-miR-669i, mmu-miR-448-3p, mmu-miR-467f, mmu-miR-362-3p, mmu-miR-329-3p, mmu-miR-574-5p, mmu-miR-669j, mmu-miR-3062-5p, mmu-miR-669k-3p, mmu-miR-466i-3p
